Phenotype: increased (1->3)-beta-D-glucan level at cell tip
Species: Schizosaccharomyces pombe
Database: PomBase single-locus phenotype annotations
Description: A cell phenotype observed in the vegetative growth phase of the life cycle in which the amount of (1->3)-beta-D-glucan measured at the cell tip is greater than normal.
Identifier: FYPO:0002858
Synonyms: increased (1,3)beta-D-glucan level at cell tip; increased (1->3)-beta-D-glucan level at cell end; increased (1->3)-beta-D-glucan level at cell tip during vegetative growth; increased 1,3-beta-D-glucan level at cell tip; increased level of (1->3)-beta-D-glucan at cell tip
Parent terms: is a increased (1->3)-beta-D-glucan level

Genes whose perturbation gives this phenotype (2):
- arp3 (ARP2/3 actin-organizing complex actin-related protein subunit Arp3): arp3-c1 (amino_acid_mutation, Not assayed or wild type, microscopy) PMID:8978671
- exo70 (exocyst complex subunit Exo70): exo70delta (deletion, microscopy) PMID:21652630
